# marginal cell(WBbt:0003673)

Organism: Caenorhabditis elegans
Source: WormEnrichr library Anatomic Associations WormBase 2018
Set type: genes associated with an anatomical structure

Genes (68):
- abf-2 (Antibacterial factor-related peptide 2)
- abu-14 (Activated in Blocked Unfolded protein response)
- alp-1 (LIM zinc-binding domain-containing protein;PDZ and LIM domain protein Zasp)
- C15H9.9 (Protein sleepless)
- C33A11.2 (Aa_trans domain-containing protein)
- cdh-10 (Cadherin domain-containing protein)
- ceh-22 (Homeobox domain-containing protein;Homeobox protein ceh-22)
- cri-1 (Headcase middle domain-containing protein)
- cyld-1 (ubiquitinyl hydrolase 1)
- cyp-13A12 (Cytochrome P450)
- cyp-33E2 (CYtochrome P450 family)
- D2096.6 (DUF5346 domain-containing protein)
- dgn-1 (Dystroglycan 1)
- eat-5 (Innexin eat-5)
- egl-4 (cGMP-dependent protein kinase;cGMP-dependent protein kinase egl-4)
- F09G2.2 (Protein CNPPD1)
- fcho-1 (FCH domain only protein 2)
- glna-1 (glutaminase)
- glt-6 (Putative sodium-dependent excitatory amino acid transporter glt-6)
- gly-11 (Putative polypeptide N-acetylgalactosaminyltransferase 11)
- hil-1 (Histone H1.X)
- ifa-1 (Intermediate filament protein A;Intermediate filament protein ifa-1)
- ifb-1 (Intermediate filament protein ifb-1)
- igcm-1 (B-cell receptor CD22-like)
- ilys-1 (lysozyme)
- ilys-3 (Invertebrate-type lysozyme 3)
- inx-10 (Innexin;Innexin-10)
- inx-6 (Innexin-6)
- inx-9 (Innexin)
- kin-14 (Tyrosine-protein kinase)
- kin-19 (Casein kinase I isoform alpha)
- klp-3 (Kinesin-like protein;Kinesin-like protein klp-3)
- lam-3 (Laminin subunit alpha lam-3)
- ltd-1 (Lim and transglutaminase domain protein ltd-1)
- magu-1 (MAGUK family)
- marg-1 (pharyngeal MARGginal cell marker)
- myo-2 (Myosin-2)
- nas-1 (Zinc metalloproteinase nas-1)
- nas-14 (Zinc metalloproteinase nas-14)
- nas-15 (Zinc metalloproteinase nas-15)
- nas-19 (Zinc metalloproteinase nas-19)
- nas-25 (Zinc metalloproteinase nas-25)
- nas-4 (Metalloendopeptidase;Zinc metalloproteinase nas-4)
- nas-5 (Zinc metalloproteinase nas-5)
- nas-6 (Metalloendopeptidase;Zinc metalloproteinase nas-6)
- nas-7 (Zinc metalloproteinase nas-7)
- nemp-1 (Nuclear envelope integral membrane protein)
- olrn-1 (G_PROTEIN_RECEP_F1_2 domain-containing protein)
- ooc-5 (Torsin-like protein)
- pash-1 (DRBM domain-containing protein)
- pax-1 (Paired box protein 1 homolog)
- peb-1 (FLYWCH-type zinc finger-containing protein peb-1)
- pha-4 (Defective pharyngeal development protein 4)
- pink-1 (Serine/threonine-protein kinase pink-1, mitochondrial)
- plr-1 (putative E3 ubiquitin-protein ligase plr-1)
- R05G6.10 (Ras-GEF domain-containing family member 1B;Ras-GEF domain-containing protein)
- rcan-1 (Calcipressin-like protein)
- ser-7 (G-protein coupled receptors family 1 profile domain-containing protein)
- sma-1 (Spectrin beta chain)
- sma-3 (Dwarfin sma-3)
- smf-2 (NRAMP-like transporter smf-2)
- smim-14 (Small integral membrane protein 14)
- tat-3 (Phospholipid-transporting ATPase)
- ten-1 (EGF-like domain-containing protein;Teneurin-1;Tox-GHH domain-containing protein)
- ttx-1 (Homeobox protein ttx-1)
- vab-19 (ANK_REP_REGION domain-containing protein)
- vav-1 (Protein vav;Protein vav-1)
- Y105E8A.14 (E3 ubiquitin-protein ligase)
